Organism: Gallus gallus
Source: miRDB v6.0
Method: targets predicted by MirTarget, scored from 50 to 100; a score above 80 is most likely real

Predicted targets, score 80 to 90 (5):
ACSL3, EIF5A2, TENM1, TRPM7, TUBB

Predicted targets, score 90 to 100 (2):
- LOC101748353 (uncharacterized LOC101748353)
- TRPC3 (transient receptor potential cation channel subfamily C member 3)

Transcript models since retired from RefSeq, score 80 or more (7):
- XM_415120
- XM_015275614
- XM_015275613
- NM_001113293
- XM_015273923
- XM_015278191
- XM_004945538

microRNA: gga-miR-6685-3p
